Organism: Homo sapiens
Source: Harmonizome dataset GO Molecular Function Annotations 2015
Set type: molecular function

Genes (7):
- SLC19A2 (solute carrier family 19 member 2)
- FOLR2 (folate receptor beta)
- SLC46A1 (solute carrier family 46 member 1)
- FOLR1 (folate receptor alpha)
- PDPN (podoplanin)
- SLC19A1 (solute carrier family 19 member 1)
- SLC25A32 (solute carrier family 25 member 32)

Gene list: folic acid transporter activity
Enables the directed movement of folic acid (pteroylglutamic acid) into, out of or within a cell, or between cells. Folic acid is widely distributed as a member of the vitamin B complex and is essential for the synthesis of purine and pyrimidines. (Gene Ontology, GO_0008517)
Link: http://amigo.geneontology.org/amigo/term/GO:0008517
